# JURKAT_HAEMATOPOIETIC_AND_LYMPHOID_TISSUE

Organism: Homo sapiens
Source: Harmonizome dataset CCLE Cell Line Proteomics
Set type: cell line
Association: gene-cell line associations by differential expression of genes across cell lines
Measurement: protein expression by mass spectrometry

T-Lymphoblastic Leukemia/Lymphoma cell line (Cancer Cell Line Encyclopedia)

Genes (375):
PFKFB2, KIF21A, ACOT9, BRPF3, DAAM1, CYP27A1, ADSL, ME1, TFPI2, PET117, CST7, SEPTIN10, USP25, NDUFA10, RALGPS2, USP3, MMS22L, LAMTOR1, CARNMT1, OBSL1, SLC25A1, ALDH1A3, MACO1, PAIP2, TPD52L1,
DDAH1, SMAD5, CLGN, SPIRE1, MAST2, ITM2C, SAV1, STK3, TMEM248, TRPC4, RIOK2, OAT, LRCH1, COX5A, PTGR3, SYVN1, COQ8B, CENPI, TK1, RPS26, CCDC186, SMARCD1, TRUB2, RFC5, GTPBP10,
SLC4A7, SNX4, PRC1, RNASEH2A, INSL3, AP3M2, DERA, SIRT3, NGDN, TOPBP1, MYO6, MACROH2A2, MGAT5, MDM2, APOBEC3A, NCAPG, ROMO1, CTNND1, FH, LARP1B, TEAD4, PXN, ALB, DSP, TUBA3C,
DNAJA3, ABCB1, ATXN2L, DNAJC16, HSPA12A, CD74, FAHD2B, USP6NL, KIF20B, DGAT1, SCD, RAD50, ZNF608, VCP, ADGRG6, SLC25A13, HIVEP2, STON2, SLC26A6, RRM2B, LPCAT3, ARHGEF12, MAP3K2, AP3S2, SLU7,
CANX, POLR3C, PLOD2, COG7, R3HCC1L, CD46, NEU1, DDX3Y, GDI2, POFUT4, CLMN, TRIM9, CSDE1, ARL13B, COMMD2, RASA1, NAT14, MUC1, ATP6AP2, TMTC3, TNFRSF1A, OGFOD1, INTS6, RBPMS2, DDX42,
MRPS11, KLHL7, PRODH, MTA2, TMEM68, BAZ2A, SAMM50, ARMCX3, MBOAT7, RAB3B, LIMA1, ARHGAP35, QNG1, EPRS1, PPP4C, COL11A1, MRPL33, VARS1, SLC25A22, RHOT2, KIFBP, POLR1B, VCL, PKLR, HPDL,
RNF167, EARS2, SPAG1, RAB3GAP1, GTF2F2, GRHL2, STXBP1, STC2, PAK1IP1, TMBIM6, VPS53, ABCB6, CPM, ALAS1, PNPLA6, DLG5, S100A13, G6PC3, NAA10, ADD3, UBR2, URB2, ATP13A1, TOMM70, AFDN,
SCAPER, IKBIP, STT3A, CPLX1, MTHFSD, NCOR1, MBOAT2, ATG9A, TBC1D10B, RALB, RABGAP1, UNC93B1, RB1, FRRS1, PCDHGC3, PCID2, SLC1A5, RCL1, CYP51A1, PCGF6, CAVIN2, TTC1, MRPS22, TMEM11, FOXE1,
MED31, PAFAH1B1, BABAM2, EDEM3, ACOT2, ERCC2, RNF7, FRYL, ECE1, HEG1, CACNA2D1, FZD7, PRDX1, MYO19, SAFB, CAMKK1, TECR, CNIH4, HAUS6, HACL1, SLC25A5, LDHA, NFRKB, CTSH, PARP9,
WFS1, CFL2, MXRA7, ATP6V1A, PPFIBP1, KPNA4, HNRNPA2B1, EZH1, HIBCH, MRPS33, C17orf75, MYO1E, DCAF1, HM13, IDH1, COL12A1, WDFY1, RBM15, LARP7, MYO9B, SFXN2, IBA57, RALY, EDRF1, USP34,
EBF4, RIPK2, PDCD6IP, GALK2, STRN3, EEF1D, BCR, SDHA, ILF3, VKORC1L1, SSR1, L1CAM, GPNMB, CTSA, OAS2, GPRC5A, EXOSC7, EZR, PRKAR2B, SEC61A1, ZXDC, UGT1A6, FMR1, AXL, MID2,
ANKRD28, WIPF2, HTT, OCRL, GLRX5, LYN, TOMM34, LIMS1, KSR1, MKI67, KMT2D, HNRNPUL1, LDAH, CENPM, CSNK2A2, ALG11, MLF1, TMUB2, DNAL4, TCEANC2, PIK3R1, TFIP11, CDR2, VIRMA, INPP5A,
EED, SDAD1, DDX49, TLN2, MTRF1L, CNOT1, MTNAP1, SRPK1, DCTPP1, EPHB4, SART3, EIF6, GTF2H4, ATL2, SGO2, NDUFS8, PHIP, EIF3H, EFR3A, SERPINB1, RANBP17, ERBB2, XPA, DPY19L4, PHKA2,
XXYLT1, QTRT1, ACAD9, DHCR7, MEF2A, CCN3, INSL6, F2, PRSS8, GPN1, GAPDH, RAD17, PDCD6, ARFGEF2, EIF2AK4, ZNF622, SYNE1, EML5, CYP20A1, PRKACA, PARP2, RARS2, RNPC3, ATP5MG, SPIN1,
MSI1, HSPD1, HNRNPM, AKR1B1, COMMD5, RRAGA, ISG20L2, EHBP1L1, MARK3, TJP1, CCDC120, TRIM33, ARID3A, SYNPO, RO60, SOX13, WNT5A, BHMT, LTB4R2, POLR2L, TMPRSS4, NRIP1, LUC7L, HMGN4, SERPINB6

Link: https://depmap.org/portal/cell_line/JURKAT_HAEMATOPOIETIC_AND_LYMPHOID_TISSUE
